# positive regulation of adaptive immune response (GO:0002821)

Organism: Mus musculus
Source: miEAA, GO Annotations indirect mature

microRNAs (37):
mmu-miR-10a-5p, mmu-miR-10b-5p, mmu-miR-1195, mmu-miR-1199-5p, mmu-miR-124-3p, mmu-miR-134-5p, mmu-miR-138-5p, mmu-miR-139-5p, mmu-miR-146b-5p, mmu-miR-155-5p, mmu-miR-195a-5p, mmu-miR-199a-5p, mmu-miR-200a-3p, mmu-miR-204-5p, mmu-miR-217-5p, mmu-miR-22-3p, mmu-miR-298-5p, mmu-miR-29b-3p, mmu-miR-3075-5p, mmu-miR-3079-5p, mmu-miR-3082-5p, mmu-miR-3089-5p, mmu-miR-339-5p, mmu-miR-34a-5p, mmu-miR-466b-3p,
mmu-miR-466c-3p, mmu-miR-466h-3p, mmu-miR-466p-3p, mmu-miR-5098, mmu-miR-5135, mmu-miR-582-5p, mmu-miR-665-3p, mmu-miR-706, mmu-miR-709, mmu-miR-7b-5p, mmu-miR-876-5p, mmu-miR-9-5p
